Organism: Homo sapiens
Source: Harmonizome dataset GO Biological Process Annotations 2023
Set type: biological process
Association: gene-biological process associations from curated gene annotations
Measurement: association by literature curation

Genes (15):
CAMSAP3, CDC42, EZR, FOXJ1, FSCN1, MSN, MYO9A, NHERF1, OPHN1, PATJ, RAP2A, RHOA, SCRIB, SH3BP1, SYNE4

Set: establishment of apical/basal cell polarity
The specification and formation of the polarity of a cell along its apical/basal axis. (Gene Ontology, GO_0035089)
Link: http://amigo.geneontology.org/amigo/term/GO_0035089
